skeletal muscle cancer cell
Homo sapiens, TISSUES (Jensen lab), knowledge channel; confidence from 1 to 5

Identifier: BTO:0001801
Child terms with annotated genes: sarcoma cell (155); rhabdomyosarcoma cell (26); soft tissue sarcoma cell (1)
Aspect: BrendaTissueOBO

Genes annotated directly: confidence 4, UniProtKB-RC (156):
ARHGAP24, CALM3, TMEM119, CALM2, STC1, PRPS2, ACOT12, FAM13A, SERPINB6, SLC44A1, ZFYVE28, FOXO3, IGFBP6, ANXA2, FOXD4, AARS1, TCEA3, BCL2L2-PABPN1, TXN2, ARHGAP1, STRBP, SSX3, CXCL6, ETAA1, USP6,
ZNF429, PDZD11, HESX1, CDCA2, UBR7, HELQ, ZNF211, LARP6, IGFBP4, CDC123, TMEM91, CCT8, NR1H2, BCL2L2, NEDD8, GALNT16, NFATC4, SERPINB4, HSPG2, RNF41, CNMD, TSPAN31, PISD, TGS1, TGIF1,
SCYL2, COL19A1, STC2, PTK2, GJC2, CDH11, MCL1, ZBED8, RBMX, HDLBP, ZNF12, NRAS, MMP9, CALM1, CCL8, CYB5D2, GPSM1, ZNF695, DNAJC2, SH3BGR, NGEF, CCDC80, UCK2, FSD1, TPR,
B4GALT2, RPP30, PKM, PAMR1, PDCD6IP, P3H2, HOXB5, RBM14-RBM4, MCM3, PRRT3, IGFBP5, SS18, ACTR1A, ITM2C, ATP5F1C, CCL7, VIM, SCARB1, POM121C, SERPINB3, TTN, RAPH1, MDM2, NPTX1, XYLT2,
TGM3, HAUS3, P3H3, GOSR2, PRMT2, PSMD2, ZNF628, LAMC2, PXDN, RILPL1, YIPF2, NEUROD1, HNRNPC, APOBEC1, AJAP1, PPP2R3C, FOXF1, DKK1, ALKBH1, SSX1, CNOT1, XPO5, SP7, GDF15, SSX2B,
FOXO1, RBM14, NR3C1, ALPL, CD47, ELOVL5, QSOX1, LIN7C, ATAD3B, SPDL1, NTRK1, SH3D19, NGRN, SFRP4, ETFA, BBS9, RADX, DEPDC1, VEGFB, TPM3, RAP1B, RB1CC1, ARSJ, TRIM5, SYTL3,
KTN1, SLC25A25, MKLN1, CCT7, MCTS1, DDX24
